Organism: Mus musculus
Source: Alliance of Genome Resources disease annotations
Evidence codes: IEA electronic annotation; TAS traceable author statement

Associated genes (1):
- Lig4: implicated, TAS (Lig4<tiny>) PMID:17554302; TAS (Lig4<tm2.1Fwa>) PMID:20133615 | implicated via orthology, IEA based on LIG4 (Hsa)

Disease: DNA ligase IV deficiency
A combined T cell and B cell immunodeficiency that has material basis in a mutation in the LIG4 gene, a DNA ligase, encoding a protein essential for V(D)J recombination and DNA double-strand break (DSB) repair through nonhomologous end joining (NHEJ). Patients present with immunodeficiency and developmental and growth delay.
Identifier: DOID:0060021
Synonyms: DNA Ligase IV Syndrome; LIG4-related disorder; LIG4-related disorders; LIG4 Syndrome
Parent terms: is a autosomal recessive disease; is a combined T cell and B cell immunodeficiency; is a Growth Disorders; is a Craniofacial Abnormalities
